RNA polymerase I preinitiation complex assembly
Danio rerio, Gene Ontology annotations

The formation of a large multiprotein-DNA complex that self-assembles on gene promoter through the sequential recruitment of the general initiation factors that compose the preinitiation complex (PIC) (which includes including UBF, SL1, RRN3 and TBP in human). The PIC engages RNA polymerase I on its DNA template strand and sparks polymerization of the first few RNA nucleotides.

Identifier: GO:0001188
Synonyms: RNA polymerase I transcriptional preinitiation complex assembly
Parent terms: is a transcription preinitiation complex assembly; part of transcription initiation at RNA polymerase I promoter
Aspect: biological process
Evidence codes: IEA electronic annotation; ISS sequence or structural similarity

Genes annotated directly (3):
- taf1b (TATA box binding protein (Tbp)-associated factor, RNA polymerase I, B): involved in, IEA; ISS
- ubtf (upstream binding transcription factor): involved in, IEA
- taf1c (TATA-box binding protein associated factor, RNA polymerase I subunit C): involved in, IEA
